Organism: Drosophila melanogaster
Source: Alliance of Genome Resources curated wild-type expression

Genes expressed here (2):
- ct (cut): (embryonic stage 12, immunohistochemistry) PMID:1977661; (embryonic stage 13, immunohistochemistry) PMID:1977661
- Root (Rootletin): (late embryonic stage, immunohistochemistry) PMID:26483560

Further genes annotated to more specific terms (28):
bun, ChAT, Dnaaf3, elav, fd3F, Gr28a, Gr28b, Gr33a, Gr89a, iav, IFT46, Ir56a, Ir76b, kn, nan, nompC, Oseg2, pdm3, ppk, Rfx, Rh6, RluA-1, SK, smid, tap,
Ten-m, Trim9, TrpA1

Structure: larval segmental nerve sensory neuron
Larval sensory neuron that fasciculates with a segmental nerve. In abdominal segments 1-7, these are the sensory neurons located in the ventral and ventral' clusters (Campos-Ortega and Hartenstein, 1997; Singhania and Grueber, 2014).
Identifier: FBbt:00002038
Synonyms: posterior fascicle sensory neuron
Parent terms: is a embryonic/larval sensory neuron; is a larval PNS neuron; part of larval peripheral nervous system
Child terms with annotated genes: larval prothoracic lch3 neuron (1); vch neuron (7); v'es2 neuron (4); v'es3 neuron (1); v''esA neuron (1); v''esB neuron (1); larval ventral multidendritic neuron vdaA (1); larval ventral multidendritic neuron vdaB (4); larval ventral multidendritic neuron vdaC (1); larval ventral multidendritic neuron vdaD (2); larval abdominal ventral cluster group multidendritic neuron (21); lch1 neuron (6)
